# hsa-miR-125b-5p

Organism: Homo sapiens
Source: DIANA-TarBase v9

Genes raised by the microRNA, by Other (1):
TBXAS1

Genes raised by the microRNA, by qPCR (3):
KRT10 FLG IVL

Targets supported by CLASH (10):
EIF5, FAM199X, FMNL3, NUP205, PABPC4, PDZD11, PLA2G4F, PSMB1, RPS12, STARD8

Targets supported by CLASH, HITS-CLIP (2):
MED1, NME1-NME2

Targets supported by CLASH, HITS-CLIP, PAR-CLIP (1):
WNK1

Targets supported by CLASH, PAR-CLIP (3):
AURKB LDLR TNRC6B

Targets supported by CLASH, qCLASH (1):
PMAIP1

Targets supported by HITS-CLIP (687):
ASMTL NRIP1 NNT ZNF512B MARCHF7 CYP1B1 CTSA SFMBT1 SYT11 PDE4DIP LSM14B MCCC1 NIN CHD9 MAN1A1 ANKRD11 ZNF451 TOR3A MGLL NPC1 CPNE6 UACA SELENON SEL1L COBL
CMTR2 STRN ARHGAP12 AMOTL2 ENSG00000272822 STRN4 PELI2 FKTN SOS2 SEC24C GNAQ TTC7B PTPRN GFM1 CCND3 CEP126 MIGA1 AGPAT3 DGKH USP24 RIOX2 MOAP1 CIAO1 CHIC1 CCDC47
AGPS PALLD SEC16A SLC67A2 DNM3 COLGALT2 TATDN2 ZNF668 RBM41 MRM2 LUC7L2 AGO1 SCRT2 PIK3CB CCDC92 RCHY1 RBM20 ABCC5 SEC61A2 RAP1GAP2 ARID3A NPTX1 NWD2 ATXN7L3B ITCH
DDX3X TRAK2 AMIGO2 CTNND2 DMTN NEXMIF SLC1A6 RGL1 CHTOP LACTB CHD2 ADGRV1 SLC46A3 ABCB1 TMEM168 TRPS1 KDM6A ELOVL6 ORM1 DMTF1 CA12 NHSL3 ZNF280B KRR1 RAC1
LNX1 SORT1 STIP1 GREB1 HERC1 ETS2 MBD6 FLNB PCDHB8 ARHGAP44 ATRIP NRXN1 TNFAIP1 GEMIN5 ZXDA AAK1 SMARCA5 PRKAA2 CDC42SE1 PRKAR1A NFIB TIMM10 MORF4L2 TEX2 ACTN1
FOXG1 PPP2R2A ARID4A DIPK1A ALPK3 RAB6A TRIO COL1A2 DCLK1 ZBTB14 PPM1A CTDSP2 PCNT DERPC APLNR AFF1 FERMT2 SETD3 TRIB2 PRDX6 EIF5B MRPS9 DLG1 XRN2 FBXO33
PLXNA4 ENSG00000198211 BCOR GRIN1 TMEM135 UBE2Q2 MARCHF1 PBX1 NOL8 ERBIN CSPP1 GABRB1 DES TM9SF4 RTRAF EP400 FARP1 CHD1 ENSG00000285130 DRAM2 TXN2 SCAF11 ZNF26 LYST NDEL1
RALGPS1 SCML2 PLK2 PEBP1 EIF4ENIF1 PDS5A BRWD1 PABPC3 SEC23IP SLC25A15 PLTP EI24 POLA1 GAD1 HIP1 DNTTIP2 SMARCD2 ARHGEF25 USP3 STC1 PKP4 LRRC41 WNK3 ANKZF1 ZNF593
XPO6 TNFRSF1B PPP1R12B RHNO1 ENSG00000260537 CTIF MAP3K9 KATNBL1 PAXIP1 VWA5A AAR2 PNMA2 ENSG00000250349 SLC49A4 RGS7BP MRRF ENC1 LGMN TOP2B UBE2E2 SLC24A2 GLUD2 ZC3H13 GNB2 THSD7A
BRWD3 CYTH2 COMMD2 ATP8A2 C6orf47 SLC38A1 CRIM1 CC2D2A TRAF6 OSBPL9 ENSG00000286192 DPYSL3 RPSA SLC4A10 RBM17 SPATA6 TLN2 GPBP1L1 HTATIP2 ITIH3 PREP INTS7 SPOPL SEMA6B DAAM1
ANP32A GOT2 PHF2 USP8 YEATS2 CCDC127 SRPRB PHACTR3 C1S RUSC2 HECTD2 FAAP100 MAP3K5 EPHA7 NIPA1 ITSN2 DIS3L MMP15 DYNC1LI1 BCL2L12 SEC24A AKAP1 ARIH2 ADAM9 LIFR
FRY SALL1 BACC1 ACO2 CHP1 COL11A1 ST8SIA4 FRMD6 REXO5 FMC1-LUC7L2 ASPM AKAP11 RBM27-POU4F3 DOP1A TRIM26 SLAIN2 PIANP THOC5 MBOAT2 AGL SBDS SNRNP70 KDM3A REEP3 UBE3A
SAMD5 CHST10 OBSCN TSC22D3 TMTC2 ITSN1 TENT4B SNX18 GTF3C3 CCT4 SRSF7 LEO1 ATMIN TRIM33 SMAD4 CILK1 ZNF24 SORL1 SUSD6 PTPN6 KL ARHGEF3 DNAJB12 RSPH3 ENSG00000291302
DPH2 PCSK7 ACVR2A IK LRRC8B U2AF2 CCNC LRRC8A GALNT18 MAZ TET2 HSPA12A SND1 MRPL9 LRP12 CDH11 SLC22A5 CEP55 SNX7 LATS2 RUNX1T1 RPUSD3 NHSL1 SRSF3 DYNLL2
USH2A GATAD2A FAM13B KIF5A TAOK1 LFNG BEX3 ZKSCAN4 NADK2 UTP25 PKD1 VPS37B ABCC3 IRX3 MSANTD4 RAP1GAP EDC3 NAPB GUK1 MYOM2 MIMS1 MKNK1 UCK2 ARHGEF17 HSPA4L
CABLES1 STK17B N4BP2L1 G3BP1 OGT RLF FAT3 BRD3 PHF21B COX10 APH1B OLFML2A CTTN VAPA CASP3 BRIP1 HMGB1 TRPC1 BUB1B CHUK GSK3B UBE2I CNOT12 EPHA6 MCTP1
CCDC85C RAPGEF4 ROR1 BRD7 RGMA GNL3 AKAP6 PRKD3 PTGR3 CHRM3 AP3B1 SNX4 GREB1L KAT6A CAT SERINC3 UBE2N PRDM15 ENSG00000289700 FBXW5 MYO1B FNDC3B TMEM167B PDCL3 DGKD
NME1 MAP3K1 CDC27 GOLGA1 DDX19A BRINP3 BAG4 HAUS3 ANXA11 TMEM214 ENSG00000272410 MAU2 CAPZA2 FN3K SNTB2 SNX24 ZNF436 ZCCHC12 VPS36 MARCHF6 CDH5 RSPRY1 ABR KCNJ3 RAD51C
LPIN1 RAB8B TRIP11 DCK MAST4 SIAH2 FBXO30 LIMCH1 SNIP1 DHX33 CASP2 TNNT2 ATXN7 LEPROT MEIS2 REXO1 DDX28 GOT1 ZNF595 DSTYK RBFOX1 NBEA ZDHHC20 SOBP ITPRIP
TSPAN7 CSDE1 BTBD1 SLC35F5 CLSTN3 ATG4C ARK2N SLC25A46 HECTD3 SEC31A PPID RNF168 ZBTB34 HOMEZ MPHOSPH9 ERGIC1 RIT1 STRBP CAMTA1 SMURF2 CFAP20 USP2 PLXNA1 TPR FAM217B
MDN1 PANK3 MAP3K12 CHURC1-FNTB DCUN1D3 SYNE2 GLS MFHAS1 ENSG00000258653 CD83 ENSG00000273217 LRIG1 BBX CHD8 NPTN PDK3 BNIP3L FAT4 GTF3C5 UPF1 RHOQ SCD5 AKT1 INPP4A VPS13A
MOGS MICU2 KLHL24 MEF2D ANKRD42 FGD4 SPAG9 TCOF1 ADAMTS9 CASKIN1 RGS22 KIF5B LYPD6 ESPL1 OGA VPS37A CNOT2 WNT5A MGAT5B COL3A1 HRAS FBXO3 UBE2Q1 PTPN13 RBM12B
LARP6 TPM4 PTPN12 VPS4B RAPGEFL1 ARF3 PTPN5 UGGT1 AFAP1L2 SUN1 GMPR PIK3C2B REV1 LRRC4C PGR DNAL1 PBRM1 MAP9 SRCIN1 VPS35 GRHL1 C1orf74 SH3D19 INTS10 NALF2
ZNF160 AXL BLTP1 RAPH1 SEMA6A MRTFB SLC19A2 ENO1 NUP214 AEN ADRM1 ZNF337 TECPR2 TDRD1 ZNF792 ACVR1 KIF21A ENSG00000285589 FAM76A SLC43A2 ERCC3 PDE1A EML5 MRPL50 MBTPS1
KMT2B SBNO2 NIBAN2 ACSL6 ADAM10 RAB22A RAVER2 SNAPC3 TFDP1 CNDP2 ENSG00000290263 NECAP1 MANEA UNC80 POMK WASHC4 TMEM63B PPAT RORA NDUFA6 H2AC21 ROBO2 USP47 RBM33 DNMT1
ABLIM1 PDGFRB SLC35A4 TNXB KIF2A DLC1 MAN1B1 NFE2L2 TNC CHCHD2 SSR2 MAPK8 PTPRZ1 TCF12 CDH13 PDE7B NPAT H2AC17 EXOC1 AHCYL1 USO1 GOSR1 ZNF704 ENSG00000281938 ANAPC16
SEC11C PER1 AP5Z1 CNNM4 SRRM4 CDC5L NCAN POLR3F CACNA1H NBAS CDCA8 VPS16 HEG1 NTRK3 GOLPH3 JAZF1 BPTF LTBP2 ARID4B TLNRD1 LRIG3 ZNF641 GBE1 SLC7A6 VPS54
INO80D BTBD8 GRIA1 DCX CORO2A HBP1 SHROOM2 UBE2G1 TCEAL8 TBPL1 CEBPG PPT1

Targets supported by HITS-CLIP, Luciferase Reporter Assay (6):
- MEGF9 (multiple EGF like domains 9)
- PRKRA (protein activator of interferon induced protein kinase EIF2AK2)
- PLAGL1 (PLAG1 like zinc finger 1)
- PPP2CA (protein phosphatase 2 catalytic subunit alpha)
- BAK1 (BCL2 antagonist/killer 1)
- CSNK2A1 (casein kinase 2 alpha 1)

Targets supported by HITS-CLIP, Luciferase Reporter Assay, PAR-CLIP (3):
E2F3, LIPA, TP53INP1

Targets supported by HITS-CLIP, PAR-CLIP (163):
ABCF1, ACACA, ACVR1B, AGAP1, AGO2, ANK2, ANKRD44, ANKRD50, APLP2, ARHGEF12, ARID1A, ATAD2B, ATF7IP, ATL2, BAZ1B, BAZ2A, BCKDK, BCL2, BIRC6, BLTP2, BRPF1, BZW2, CAPZA1, CARMIL1, CCT7,
CDC16, CDK13, CDR2L, CELSR2, CEMIP2, CEP350, CHD3, CHD7, CHTF8, CLIP1, CLTC, CLU, CNST, COL1A1, CSTF2T, CTBP1, CUX1, CYFIP1, DDX5, DHPS, DHX30, DICER1, DNAJC14, DST, FAT1,
FBXO11, FN1, FNTB, GCN1, GGA2, GIT1, GOLGB1, GPI, HELZ, HNRNPA0, HNRNPF, HYCC2, IER3IP1, JAG1, JUN, KDM5A, KMT2C, KMT2D, KPNA6, LAMA5, LAMC1, LCLAT1, LMNA, LMNB2, LRPPRC,
MACF1, MADD, MAP1A, MAP4, MAPK1, MBTD1, MED13, MGA, MICAL3, MIDEAS, MLXIP, MSI1, MSL1, MTR, MYO10, MYO9A, N4BP2L2, NAT10, NIPBL, NKAPD1, NONO, NR6A1, NSD2, NSUN3, NUFIP2,
NUP155, PAFAH1B1, PALM2AKAP2, PHC2, PIGT, PLAGL2, PODXL, POU2F1, PPL, PPP4R3A, PPP6R2, PPTC7, PRRC2A, PTBP1, PTK2B, PUM1, PUM2, QARS1, RAF1, RAPGEF2, RAPGEF5, RAPGEF6, RASAL2, RBFOX2, RBM27,
RC3H1, RC3H2, RMND5A, RPN2, RPS19, RRBP1, RUFY3, SCARB2, SEMA7A, SERPINH1, SIPA1L1, SLC26A6, SP1, SP3, SPEN, SRC, SRRM2, STC2, SUZ12, TAF4B, TBC1D23, THBS1, TNPO1, UBQLN1, UBR4,
XPO1, YTHDF3, YWHAB, YWHAG, YY1, ZBTB10, ZBTB7A, ZFHX3, ZNF362, ZNF367, ZNF385A, ZNF410, ZSWIM6

Targets supported by HITS-CLIP, PAR-CLIP, qCLASH (15):
DAZAP1, DUS1L, EIF4G1, GLYR1, HSPA9, JARID2, MYC, NOP56, PABPC1, QSER1, RPS28, SCD, SON, YTHDF2, ZNF281

Targets supported by HITS-CLIP, qCLASH (28):
ACTR2 ARIH1 ARRDC3 ASAP2 CAPRIN1 CDV3 DIP2B EAF1 EEF2 GPR107 HDGFL2 MAP3K11 MDM2 MKNK2 MYCBP2 NUP210 PDE7A PDIA6 PICALM PIP4K2B PRKDC SEC24B TRIB1 TUBB4B TXNIP
UBE3C ZC3H6 ZSCAN29

Targets supported by Luciferase Reporter Assay (12):
- ERBB3 (erb-b2 receptor tyrosine kinase 3)
- EDN1 (endothelin 1)
- TP53 (tumor protein p53)
- SMO (smoothened, frizzled class receptor)
- CDC25C (cell division cycle 25C)
- HK2 (hexokinase 2)
- IKZF3 (IKAROS family zinc finger 3)
- GSS (glutathione synthetase)
- ENPEP (glutamyl aminopeptidase)
- TDG (thymine DNA glycosylase)
- IKZF4 (IKAROS family zinc finger 4)
- PPP1CA (protein phosphatase 1 catalytic subunit alpha)

Targets supported by Luciferase Reporter Assay, PAR-CLIP (4):
PCTP, BBC3, IKZF2, CCNJ

Targets supported by Luciferase Reporter Assay, Western Blot (5):
ADAMTS4, ARID3B, FGFR2, MUC1, RPS6KA1

Targets supported by Other (2):
LIN28A KLF1

Targets supported by Other, qPCR (1):
- EPO (erythropoietin)

Targets supported by PAR-CLIP (748):
ABCC1, ABCF2, ABHD14B, ABI2, ABL1, ACADVL, ACIN1, ACSL3, ACTMAP, ADAM15, ADGRL1, ADNP, AGAP3, AHNAK, AKAP8, AKIP1, ALKBH5, AMMECR1L, AMOTL1, ANGEL1, ANKHD1, ANKIB1, ANKLE2, ANKMY2, ANKRD40,
AP1M1, AP2B1, AP3M2, APP, APPBP2, ARHGAP23, ARHGAP32, ARHGEF1, ARHGEF18, ARHGEF7, ARID2, ARL5B, ARL6IP5, ASIC3, ASNS, ASRGL1, ASXL2, ATAD3C, ATG10, ATG4D, ATP1A1, ATP1A3, ATP5F1B, ATP6V1C1, ATP9B,
ATXN1, ATXN1L, ATXN7-1, BAHCC1, BAHD1, BAIAP2, BAIAP2L1, BAZ1A, BBLN, BBOX1, BCAR3, BCL2L1, BCL2L13, BCL9L, BCS1L, BICRA, BICRAL, BID, BIVM-ERCC5, BMP4, BMS1, BOP1, BRCA2, BRD8, BRPF3,
BRSK1, BTBD7, C2CD2, C6orf62, C8orf33, CA11, CACUL1, CALM1, CALM3, CAMK2G, CAMSAP1, CAMSAP2, CAMSAP3, CANX, CAPN15, CAPNS1, CARM1, CASKIN2, CBFB, CCDC71L, CCM2, CCNE2, CD151, CD47, CDC25B,
CDC37, CDC37L1, CDC50A, CDK12, CELF1, CELSR3, CENPB, CENPL, CEP162, CFLAR, CHAF1A, CHCHD10, CHD4, CHERP, CHST3, CIAO2A, CIC, CIT, CLMN, CLOCK, CLUH, CMIP, CNBP, CNGB1, CNOT1,
CNOT6, COA4, COL12A1, COL18A1, COLGALT1, COQ3, CORO1B, COX14, CPD, CPNE7, CPSF3, CPSF7, CRK, CSNK1D, CSTB, CTDSPL2, CTNNB1, CUL1, CUL3, CUL4A, CUL4B, CWC22, CYC1, CYTH1, DAB2,
DAZAP2, DCHS1, DDB1, DDX21, DDX24, DDX42, DEDD2, DEPDC1, DHX16, DHX58, DIP2A, DIS3, DLAT, DLST, DNAJA4, DNAJB1, DNAJB4, DNAJB5, DOCK5, DOT1L, DPF2, DR1, DUS3L, DUSP16, DUSP2,
DUSP3, EBNA1BP2, ECE1, EEF1A1, EEF1A2, EFNB2, EFTUD2, EGLN3, EHD2, EIF1AD, EIF3B, EIF4A3, EIF4G2, EIF4H, EIF5A, ELAVL1, ELF1, ELK4, ELOC, ELOVL1, EMC8, EMP1, ENSG00000260836, ENSG00000284292, ENTPD4,
ENTREP3, EP300, EPB41L1, EPHA2, EPPK1, ERP44, ESYT1, EXPH5, FAF2, FAM120A, FAM168A, FAM171A1, FAM234A, FAM53C, FANCE, FASN, FBN1, FBRSL1, FBXO10, FBXO31, FBXO45, FBXW2, FEM1A, FEN1, FLAD1,
FMNL2, FMR1, FOS, FOSL2, FOXJ3, FOXK1, FXR1, FYCO1, FYRD1, G6PD, GAK, GAPDH, GARS1, GCOM1, GIGYF1, GLCCI1, GLE1, GLI3, GMCL1, GMEB1, GNAI2, GNPDA1, GNPTAB, GOLGA3, GOLGA8A,
GPATCH4, GPNMB, GPR17, GPRIN1, GPSM2, GPT2, GRIP1, GRN, GSE1, GSPT1, GTF2F1, GTF3C2, GTF3C4, GTSF1, H2AC11, H2AC4, H2AZ1, H3-3B, H4C14, H4C16, H4C2, H4C5, H4C8, H4C9, HACL1,
HCCS, HCFC1, HDDC3, HDLBP, HEBP1, HECTD4, HERPUD1, HIC2, HIF1AN, HIPK2, HIVEP1, HLA-DRB5, HMOX1, HNRNPA2B1, HNRNPH3, HOXA3, HOXA9, HOXB2, HOXB3, HPS6, HSP90AB1, HSPA5, HUWE1, ICE1, ID1,
ID3, IFFO2, IGF2BP2, ILF2, ILK, ILRUN, INTS2, IPO9, IQGAP1, IRF4, IST1, ITGA2, ITGA3, ITGB1, ITPR3, IWS1, JADE1, JADE2, JAK1, JPT2, JRK, KANSL2, KARS1, KAT7, KBTBD6,
KCND1, KDELR2, KDM2A, KDM5C, KDM6B, KHNYN, KIAA2013, KIF1B, KIF1C, KIF20A, KIF2C, KIF4B, KIFC1, KLF3, KLHDC10, KLHL7, KNSTRN, KPNA1, KPNA4, KREMEN1, KRT8, LAMC2, LARP1, LCOR, LGALSL,
LGR4, LIN28B, LUC7L3, MAF1, MAP1S, MAP3K10, MAP7, MAPK8IP3, MATCAP2, MAX, MBD1, MCL1, MCM4, MCM5, MCRS1, MECP2, MED13L, MED19, METRNL, MFAP3, MLF2, MMP14, MON1A, MROH6, MRPL13,
MRPL52, MRPS18B, MRPS23, MRPS35, MSH6, MTCL2, MTF1, MTF2, MTHFD2, MTUS1, MTX2, MUC5AC, MVB12B, MVP, MXI1, MYH14, MYH9, MYO9B, MZF1, NBPF12, NCAPH2, NCLN, NCOA1, NCOA3, NCOA6,
NDUFA7, NDUFS3, NELFB, NF2, NFE2L1, NFIC, NIBAN1, NMT1, NQO1, NR3C1, NR4A1, NR4A2, NRAS, NRBP1, NSMF, NUCKS1, NUP153, NUP37, NUP62, NUP85, OAZ2, OLFM1, ONECUT2, OTUD5, OXSM,
OXSR1, P2RY2, PAMR1, PAN3, PCNX1, PDAP1, PDCL, PDP1, PDPK1, PEG10, PEG3, PERP, PGAM5, PHF20L1, PHF6, PHF8, PHIP, PHLDB2, PHLPP2, PIGBOS1, PILRB, PIM2, PIP4P1, PKM, PLAG1,
PLCB3, PLD2, PLD3, PLEC, PLEKHA1, PLOD3, POGLUT3, POLD1, POLR1B, POLR2A, POMGNT1, POMGNT2, POMP, POP1, PPAN-P2RY11, PPFIA4, PPIA, PPIB, PPIF, PPP1CC, PPP1R9B, PPP2CB, PPP2R3A, PPP2R5D, PPP3CA,
PPP4R2, PPP5C, PPP6C, PPP6R1, PPRC1, PRAG1, PRCC, PRCP, PRDM1, PRDM11, PRDX2, PRICKLE1, PRICKLE2, PRKACA, PRKCSH, PRKD2, PRNP, PRPF3, PRPF8, PRPS1, PRR14, PRR14L, PRRC2C, PSMA7, PSMD13,
PSMD7, PSME4, PSMG3, PSTPIP2, PTPN11, PUS1, PWWP2A, PXDN, PXT1, QKI, QRICH1, RAB10, RAB11FIP2, RAB2A, RAB4A, RAB5A, RABEP1, RAD21, RAE1, RALBP1, RAPGEF1, RBBP5, RBM38, RBM6, RBPJ,
RBSN, RERE, REST, RETREG2, RFFL, RGL2, RHOA, RHOV, RIC1, RIPK1, RNASEK-C17orf49, RNF44, RO60, RPA1, RPF1, RPL15, RPL19, RPL3, RPL37, RPL8, RPLP2, RPS2, RPS24, RREB1, RUBCN,
RXRA, SACS, SARS1, SBF1, SCAF1, SCN5A, SDAD1, SDR39U1, SDR42E1, SERF2, SERTAD3, SERTAD4, SETD1A, SETDB1, SF1, SGPL1, SGSM2, SINHCAF, SIPA1L3, SIX6, SKIL, SLC25A33, SLC25A37, SLC39A8, SLC39A9,
SLC43A3, SLC4A2, SLC4A7, SLC61A1, SLC71A2, SLIRP, SLMAP, SMAD3, SMARCA4, SMARCB1, SMARCE1, SMC1A, SMCO4, SMIM15, SNRNP40, SOCS4, SOD2, SORBS3, SOWAHB, SP4, SPATA13, SPEG, SPR, SPTAN1, SQLE,
SREBF2, SRF, SRSF6, SSR1, SSRP1, ST6GALNAC4, STAU1, STK35, STK38, STN1, STX3, SUFU, SVIP, SYBU, SYT16, SYT5, SZRD1, TADA3, TAF15, TAGLN2, TANC2, TAPBP, TARS1, TASOR2, TBC1D14,
TBC1D16, TBC1D20, TBC1D8B, TCF20, TEAD2, TENT5A, TET1, TGFBR2, THAP5, THOC6, TIMP2, TINF2, TIPARP, TLN1, TM7SF3, TM9SF2, TMA16, TMBIM6, TMED2, TMEM101, TMEM106B, TMEM86B, TMEM87A, TMPO, TNFRSF12A,
TNFRSF21, TNKS, TNPO2, TNRC18, TNRC6A, TNRC6C, TOB2, TOM1L2, TPD52L2, TPT1, TPX2, TRAF7, TRAIP, TRIAP1, TRIM11, TRIM71, TRMT10B, TSC22D4, TSEN54, TSN, TTF1, TTI1, TUBB, TUT1, TXNRD1,
UBA1, UBAP2L, UBASH3B, UBE2E1, UBE2R2, UBTF, UNC45A, UNG, UQCRC2, USP10, USP19, USP28, USP34, USP46, UVSSA, VARS1, VCL, VCPIP1, VEZT, VGF, VHL, VMA21, VOPP1, VSTM2L, WAC,
WBP11, WDCP, WDFY3, WDR33, WDR41, WDR46, WDR6, WHRN, WIPF2, WSCD2, WWP1, XPO4, XPOT, XRCC5, YIPF3, YME1L1, YOD1, ZBED4, ZBED6, ZBTB21, ZBTB37, ZBTB43, ZBTB7B, ZC3H12D, ZC3H18,
ZCCHC2, ZDHHC8, ZDHHC9, ZER1, ZFP30, ZFR, ZFYVE26, ZKSCAN1, ZNF121, ZNF142, ZNF207, ZNF230, ZNF253, ZNF384, ZNF518A, ZNF576, ZNF592, ZNF609, ZNF623, ZNF652, ZNF8, ZNF830, ZSWIM9

Targets supported by PAR-CLIP, qCLASH (32):
ATXN7L3 ZNF827 AREG MKI67 ASPH SF3B2 DYNC1H1 KPNB1 PSAT1 DNAJC8 PXN BTG2 MIDN MT-CO1 FLNA AKAP12 DSP CD44 FKBP4 TET3 E2F7 ESRP1 FUBP1 PTBP3 KMT5C
MT-ND6 RBAK MT-ND1 FUS ZDHHC18 ABRAXAS2 EREG

Targets supported by Western Blot (1):
ERBB2

Targets supported by qCLASH (148):
ACAP2 AGO3 AHNAK2 AKR1B1 ARHGAP21 ARHGAP26 ARPC4 ARRDC4 ATP11A ATP6V1G1 B4GALNT2 BAP1 BPNT2 CASC3 CBR1 CCND1 CCNE1 CDCP1 CDH1 CFL2 COX5A COXFA4 DAB2IP DCBLD2 DDIT4
DDOST DHX36 DUSP5 EGR1 EIF4EBP2 EPC1 ERMP1 ETF1 F2RL1 FAF1 FLNC FSTL1 FUT4 GABARAPL1 GALNT7 GFPT1 GLG1 GLO1 GLUD1 GNL2 GOPC GPR180 GUF1 GXYLT2 H1-0
H2BC5 H3-5 HIC1 HMGA2 HOXD1 HSPA1B IFT140 ISY1-RAB43 ITGA6 ITGB4 KMT2A KRT80 L2HGDH LIMD2 LMNB1 LONP2 LRBA LRRC69 LRRK1 LSM4 LURAP1L MARCKS MAT2A MAT2B MPRIP
MT-ATP6 MT-ATP8 MT-CO2 MT-CO3 MT-ND2 MT-ND4 MT-ND4L MT-ND5 MTOR MTPN MYO5C NEU1 NOL10 NOLC1 NOP58 NPHP3-ACAD11 ORC5 OTUB2 PEDS1-UBE2V1 PGGT1B PPIC PPP1R12C PPP1R37 PRKAA1 PTPN1
RCC2 RCN1 RNF213 ROCK2 RPL11 RPL23 RPL31 RPL35 RPL39 RPLP0 RPS6 RPS7 RPS8 SAMD12 SELENOS SEMA4F SENP3-EIF4A1 SF3B1 SKI SLC17A5 SLC38A2 SLC7A5 SMG1 SMG5 SOX12
SSH1 TGOLN2 TIMM44 TKT TMEM256-PLSCR3 TNFRSF10B TNFRSF1A TOP1 TRMT13 UBE2W UBN2 UBXN2B UCHL1 VEGFA VPS13C YLPM1 ZCCHC3 ZFP36 ZFP36L1 ZNF354B ZNF460 ZNF543 ZSWIM4

Targets supported by qPCR (1):
EPOR
